GO term: negative regulation of defense response to insect
Species: Arabidopsis thaliana
Database: Gene Ontology annotations
Description: Any process that stops, prevents or reduces the frequency, rate or extent of defense response to insect.
Identifier: GO:1900366
Synonyms: down regulation of defense response to insect; down regulation of physiological defense response to insect; down-regulation of defense response to insect; down-regulation of physiological defense response to insect; downregulation of defense response to insect; downregulation of physiological defense response to insect
Parent terms: is a negative regulation of response to biotic stimulus; is a negative regulation of defense response; is a negative regulation of response to external stimulus; is a regulation of defense response to insect
Regulates: negatively regulates defense response to insect
Aspect: biological process
Evidence codes: IEA electronic annotation; IMP mutant phenotype

Genes annotated directly (5):
- AT2G38240 (2-oxoglutarate (2OG) and Fe(II)-dependent oxygenase superfamily protein): involved in, IMP PMID:28559313
- AT3G11180 (2-oxoglutarate (2OG) and Fe(II)-dependent oxygenase superfamily protein): involved in, IMP PMID:28559313; IEA
- AT5G05600 (2-oxoglutarate (2OG) and Fe(II)-dependent oxygenase superfamily protein): involved in, IMP PMID:28559313; IEA
- JRG21 (jasmonate-regulated gene 21): involved in, IMP PMID:28559313; IEA
- LOX5 (PLAT/LH2 domain-containing lipoxygenase family protein): acts upstream of or within, IMP PMID:22474183
